LINC01361
Homo sapiens, Enrichr library lncHUB lncRNA Co-Expression

Set type: genes whose expression correlates most with the named gene across public RNA-seq samples
Resource: https://amp.pharm.mssm.edu/lnchub/

Genes (100):
DRC11 TMEM182 ALLC PLEKHM2 CD5L PNMA8B CTSK FBXO40 SERPINI1 NDRG4 RGS7BP STOML1 PLAC9 ALDH4A1 SCPEP1 CHCHD6 SCN1B CAMKK1 CSF1 HTR2B GOLGA7B OLFM3 LHFPL6 NKX2-4 TMEM242
MCOLN1 MAPRE3 ANKRD34C VEGFB MYRIP ANK3 RBMY1J F10 RBMY1E CRTAC1 PLPP7 RBMY1A1 TSPAN10 SV2B MAS1L RHOBTB2 LYVE1 RAB3IL1 SNTA1 CCDC102B RD3L KCNS2 KCTD2 PLN DIRAS2
SPMIP1 SMIM29 FOLR2 COX7A1 ACSBG1 TSTD2 GALNTL6 KANK2 GGT5 TMOD1 PNMA6F TAAR9 PLD5 GTF2A1L NAPB PLXDC1 LRRC39 GPBAR1 SLC66A1LP TTC7B RILPL1 KLHL30 NECAB2 TAAR8 CETP
MXD4 OMG APOE RSPO3 NXNL1 COLEC11 ABCB5 IGFN1 ABCG4 HHATL RBMY1D CKMT2 AKR7A2 RBMY1B ADGRB2 HSD17B14 TRIM63 RBMY1F WDR64 PPP1R12C MMP21 CCDC13 TANGO2 DEFB128 MAN1C1
